Organism: Homo sapiens
Source: Alliance of Genome Resources disease annotations
Evidence codes: IAGP association of genotype and phenotype; IDA direct assay; IEP expression pattern; IGI genetic interaction; IMP mutant phenotype

Associated genes (61):
- ARPC5 (actin related protein 2/3 complex subunit 5): marker, IEP PMID:22089643
- ATM (ATM serine/threonine kinase): implicated, IAGP PMID:28642860
- ATRX (ATRX chromatin remodeler): marker, IEP PMID:31374064
- BSG (basigin (Ok blood group)): marker, IEP PMID:9154157
- CBLB (Cbl proto-oncogene B): marker, IEP PMID:29384143
- CCND1 (cyclin D1): marker, IEP PMID:27498289
- CCND2 (cyclin D2): implicated, IDA PMID:30308939
- CDK4 (cyclin dependent kinase 4): marker, IEP PMID:9751261
- CHRNA5 (cholinergic receptor nicotinic alpha 5 subunit): implicated, IAGP PMID:23314339 | marker, IEP PMID:20124469
- CHRNB4 (cholinergic receptor nicotinic beta 4 subunit): marker, IEP PMID:20124469 | implicated, IDA PMID:22945651; IAGP PMID:23397474
- CLPTM1L (CLPTM1 like): marker, IEP PMID:24366883 | implicated, IAGP PMID:23908149; IAGP PMID:24386361
- CSF1R (colony stimulating factor 1 receptor): marker, IEP PMID:23702648
- CTNNB1 (catenin beta 1): marker, IEP PMID:27498289
- CYCS (cytochrome c, somatic): marker, IEP PMID:25578497
- CYP1B1 (cytochrome P450 family 1 subfamily B member 1): implicated, IAGP PMID:10739169
- DDR2 (discoidin domain receptor tyrosine kinase 2): marker, IEP PMID:24885564; IEP PMID:22807955
- DUSP6 (dual specificity phosphatase 6): implicated, IAGP PMID:29578153
- E2F1 (E2F transcription factor 1): implicated, IDA PMID:28927142
- E2F3 (E2F transcription factor 3): marker, IEP PMID:16938365
- EHF (ETS homologous factor): marker, IEP PMID:41320721
- EMX2 (empty spiracles homeobox 2): marker, IEP PMID:26132438
- ERCC6 (ERCC excision repair 6, chromatin remodeling factor): marker, IEP PMID:31615563
- FAP (fibroblast activation protein alpha): marker, IEP PMID:26252379
- FGF9 (fibroblast growth factor 9): marker, IEP PMID:28440022
- FGFR4 (fibroblast growth factor receptor 4): implicated, IMP PMID:29402970
- FRZB (frizzled related protein): marker, IEP PMID:27623992
- FUBP1 (far upstream element binding protein 1): marker, IEP PMID:32481602
- GPX1 (glutathione peroxidase 1): implicated, IAGP PMID:16797832; IAGP PMID:18298806
- IDH1 (isocitrate dehydrogenase (NADP(+)) 1): marker, IEP PMID:24046070
- IDH2 (isocitrate dehydrogenase (NADP(+)) 2): marker, IEP PMID:30128035; IEP PMID:29465809 | implicated, IAGP PMID:27649069
- JMJD6 (jumonji domain containing 6, arginine demethylase and lysine hydroxylase): marker, IEP PMID:41320721
- KMT2D (lysine methyltransferase 2D): implicated, IAGP PMID:28177435; IAGP PMID:30885352; IAGP PMID:24323028
- LAMC2 (laminin subunit gamma 2): marker, IEP PMID:23124251
- MIR154 (microRNA 154): marker, IEP PMID:25386559
- MIR193A (microRNA 193a): implicated, IDA PMID:22282464
- MIR20A (microRNA 20a): marker, IEP PMID:26560875
- MIR210 (microRNA 210): marker, IEP PMID:27777637
- MIR31 (microRNA 31): marker, IEP PMID:21890451; IEP PMID:21658006
- MIR3662 (microRNA 3662): marker, IEP PMID:28964576
- MIR497 (microRNA 497): implicated, IMP PMID:31115562
- MIR9-3 (microRNA 9-3): implicated, IDA PMID:22282464
- MIR944 (microRNA 944): marker, IEP PMID:28964576
- POLE (DNA polymerase epsilon, catalytic subunit): implicated, IAGP PMID:29650000
- PREX2 (phosphatidylinositol-3,4,5-trisphosphate dependent Rac exchange factor 2): marker, IEP PMID:32537022
- PTCH1 (patched 1): implicated, IAGP PMID:21889114
- PTGER2 (prostaglandin E receptor 2): marker, IEP PMID:19212685
- PTK2 (protein tyrosine kinase 2): marker, IEP PMID:23906871
- PTPN13 (protein tyrosine phosphatase non-receptor type 13): implicated, IAGP PMID:19672627 | marker, IEP PMID:23906871; IEP PMID:22245727
- PTPRJ (protein tyrosine phosphatase receptor type J): implicated, IAGP PMID:19672627
- RAD52 (RAD52 DNA repair protein): implicated, IAGP PMID:22585858
- SFTPB (surfactant protein B): implicated, IAGP PMID:16570259; IAGP PMID:12107845
- SLC7A5 (solute carrier family 7 member 5): implicated, IGI PMID:19068093
- SOX30 (SRY-box transcription factor 30): marker, IEP PMID:26330328
- SRC (SRC proto-oncogene, non-receptor tyrosine kinase): marker, IEP PMID:12826049
- SRSF1 (serine and arginine rich splicing factor 1): marker, IEP PMID:23071587
- SRSF2 (serine and arginine rich splicing factor 2): marker, IEP PMID:23071587
- SULT1A1 (sulfotransferase family 1A member 1): implicated, IAGP PMID:14688021
- TERT (telomerase reverse transcriptase): implicated, IAGP PMID:23908149; IAGP PMID:31935503
- TP73 (tumor protein p73): implicated, IAGP PMID:27246533
- XPC (XPC complex subunit, DNA damage recognition and repair factor): implicated, IAGP PMID:15533908
- ZPBP2 (zona pellucida binding protein 2): marker, IEP PMID:33083119

Shown not to apply (1):
- CLPTM1L : not implicated, IAGP PMID:24861918

Disease: lung squamous cell carcinoma
A non-small cell lung carcinoma that has material basis in the squamous cell.
Identifier: DOID:3907
Synonyms: epidermoid carcinoma of lung; epidermoid cell carcinoma of the lung; LUSC; SCC - Squamous cell carcinoma of lung; Squamous cell carcinoma of lung; squamous cell carcinoma of the lung
Parent terms: is a squamous cell carcinoma; is a lung non-small cell carcinoma
